Organism: Homo sapiens
Source: Harmonizome dataset Rummagene Transcription Factor Associations 2026
Set type: transcription factor
Association: gene-transcription factor associations from automated text-mining of biomedical literature
Measurement: association by text-mining

Genes (31):
- UBL3 (ubiquitin like 3)
- ZBTB21 (zinc finger and BTB domain containing 21)
- UTP3 (UTP3 small subunit processome component)
- DDX51 (DEAD-box helicase 51)
- RNF26 (ring finger protein 26)
- SH2B3 (SH2B adaptor protein 3)
- XPO7 (exportin 7)
- SLC4A2 (solute carrier family 4 member 2)
- CCDC93 (CCC complex scaffolding subunit CCDC93)
- RIN1 (Ras and Rab interactor 1)
- TMEM245 (transmembrane protein 245)
- C3orf38 (chromosome 3 open reading frame 38)
- NAP1L1 (nucleosome assembly protein 1 like 1)
- FNDC3A (fibronectin type III domain containing 3A)
- DGCR2 (DiGeorge syndrome critical region gene 2)
- STAT5B (signal transducer and activator of transcription 5B)
- SMTN (smoothelin)
- BOD1L1 (biorientation of chromosomes in cell division 1 like 1)
- EXOC3 (exocyst complex component 3)
- SNAP23 (synaptosome associated protein 23)
- RFC2 (replication factor C subunit 2)
- GFPT1 (glutamine--fructose-6-phosphate transaminase 1)
- IMP3 (IMP U3 small nucleolar ribonucleoprotein 3)
- CDK15 (cyclin dependent kinase 15)
- MT1E (metallothionein 1E)
- RAP1A (RAP1A, member of RAS oncogene family)
- SLC9D1 (solute carrier family 9 member D1)
- LRRK1 (leucine rich repeat kinase 1)
- ECI2 (enoyl-CoA delta isomerase 2)
- TBC1D8B (TBC1 domain family member 8B)
- PSMD9 (proteasome 26S subunit, non-ATPase 9)

Set: PMC12103066-FEBS-292-2688-s001.pdf-18-CHAMP1_CHAMP1
Study: PMC12103066
